# WNT5A

Organism: Homo sapiens
Source: Harmonizome dataset Pathway Commons Protein-Protein Interactions
Set type: interacting protein
Association: protein-protein associations from low-throughput or high-throughput protein-protein interaction data
Measurement: association by data aggregation

wingless-type MMTV integration site family, member 5A. The WNT gene family consists of structurally related genes which encode secreted signaling proteins. These proteins have been implicated in oncogenesis and in several developmental processes, including regulation of cell fate and patterning during embryogenesis. This gene encodes a member of the WNT family that signals through both the canonical and non-canonical WNT pathways. This protein is a ligand for the seven transmembrane receptor frizzled-5 and the tyrosine kinase orphan receptor 2. This protein plays an essential role in regulating developmental pathways during embryogenesis. This protein may also play a role in oncogenesis. Mutations in this gene are the cause of autosomal dominant Robinow syndrome. Alternate splicing results in multiple transcript variants. [provided by RefSeq, Jan 2012] (NCBI Entrez Gene Database, 7474)

Genes (75):
- CLTC (clathrin heavy chain)
- CER1 (cerberus 1, DAN family BMP antagonist)
- NOS3 (nitric oxide synthase 3)
- CDC42 (cell division cycle 42)
- MAPK3 (mitogen-activated protein kinase 3)
- ROR2 (ROR family WNT receptor 2)
- TMED5 (transmembrane p24 trafficking protein 5)
- SFRP2 (secreted frizzled related protein 2)
- PRKCA (protein kinase C alpha)
- FKBP1A (FKBP prolyl isomerase 1A)
- FRZB (frizzled related protein)
- ROR1 (ROR family WNT receptor 1)
- GNA14 (G protein subunit alpha 14)
- GNAQ (G protein subunit alpha q)
- AP2M1 (adaptor related protein complex 2 subunit mu 1)
- GNB3 (G protein subunit beta 3)
- CALM1 (calmodulin 1)
- MAPK8 (mitogen-activated protein kinase 8)
- YES1 (YES proto-oncogene 1, Src family tyrosine kinase)
- MAPK1 (mitogen-activated protein kinase 1)
- SAG (S-antigen visual arrestin)
- MAPK10 (mitogen-activated protein kinase 10)
- PTK2 (protein tyrosine kinase 2)
- CLTB (clathrin light chain B)
- CTNNB1 (catenin beta 1)
- SFRP5 (secreted frizzled related protein 5)
- FZD2 (frizzled class receptor 2)
- GNG4 (G protein subunit gamma 4)
- GNG2 (G protein subunit gamma 2)
- GNB1 (G protein subunit beta 1)
- UBC (ubiquitin C)
- PORCN (porcupine O-acyltransferase)
- PRKCG (protein kinase C gamma)
- SPHK1 (sphingosine kinase 1)
- NRF1 (nuclear respiratory factor 1)
- PTK2B (protein tyrosine kinase 2 beta)
- DVL2 (dishevelled segment polarity protein 2)
- MAPK9 (mitogen-activated protein kinase 9)
- GNA11 (G protein subunit alpha 11)
- DACT1 (dishevelled binding antagonist of beta catenin 1)
- SFRP4 (secreted frizzled related protein 4)
- LRP6 (LDL receptor related protein 6)
- GNB4 (G protein subunit beta 4)
- GNB2 (G protein subunit beta 2)
- GNG12 (G protein subunit gamma 12)
- CLTA (clathrin light chain A)
- AP2A1 (adaptor related protein complex 2 subunit alpha 1)
- AP2A2 (adaptor related protein complex 2 subunit alpha 2)
- CSNK1A1 (casein kinase 1 alpha 1)
- PRKCD (protein kinase C delta)
- ARR3 (arrestin 3)
- PARD6A (par-6 family cell polarity regulator alpha)
- FZD5 (frizzled class receptor 5)
- ARRB1 (arrestin beta 1)
- DVL1 (dishevelled segment polarity protein 1)
- GNG10 (G protein subunit gamma 10)
- AP2S1 (adaptor related protein complex 2 subunit sigma 1)
- GNG5 (G protein subunit gamma 5)
- AP2B1 (adaptor related protein complex 2 subunit beta 1)
- GNG13 (G protein subunit gamma 13)
- RAC1 (Rac family small GTPase 1)
- PRKCB (protein kinase C beta)
- GNG3 (G protein subunit gamma 3)
- PPP3CB (protein phosphatase 3 catalytic subunit beta)
- NFATC3 (nuclear factor of activated T cells 3)
- RASGRP2 (RAS guanyl releasing protein 2)
- GNA15 (G protein subunit alpha 15)
- GNG7 (G protein subunit gamma 7)
- DVL3 (dishevelled segment polarity protein 3)
- SFRP1 (secreted frizzled related protein 1)
- GNG8 (G protein subunit gamma 8)
- FZD1 (frizzled class receptor 1)
- NFATC2 (nuclear factor of activated T cells 2)
- ARRB2 (arrestin beta 2)
- CAMK2A (calcium/calmodulin dependent protein kinase II alpha)

Link: http://www.ncbi.nlm.nih.gov/gene/7474
